Gene set: positive regulation of cellular response to transforming growth factor beta stimulus
Species: Homo sapiens
Database: Harmonizome dataset GO Biological Process Annotations
Link: http://amigo.geneontology.org/amigo/term/GO:1903846
Set type: biological process
Association: gene-biological process associations from curated gene annotations
Measurement: association by literature curation

Genes (23):
- ADAM17 (ADAM metallopeptidase domain 17)
- AXIN1 (axin 1)
- CDKN1C (cyclin dependent kinase inhibitor 1C)
- CDKN2B (cyclin dependent kinase inhibitor 2B)
- CITED1 (Cbp/p300 interacting transactivator with ED-rich tail 1)
- CITED2 (Cbp/p300 interacting transactivator with ED-rich tail 2)
- DAB2 (DAB adaptor protein 2)
- FLCN (folliculin)
- GIPC1 (GIPC PDZ domain containing family member 1)
- HIPK2 (homeodomain interacting protein kinase 2)
- ING2 (inhibitor of growth family member 2)
- ITGA8 (integrin subunit alpha 8)
- LRG1 (leucine rich alpha-2-glycoprotein 1)
- MEN1 (menin 1)
- MYOCD (myocardin)
- NPNT (nephronectin)
- RNF111 (ring finger protein 111)
- SMAD4 (SMAD family member 4)
- SNW1 (SNW domain containing 1)
- STK11 (serine/threonine kinase 11)
- TGFB1I1 (transforming growth factor beta 1 induced transcript 1)
- TGFBR3 (transforming growth factor beta receptor 3)
- THBS1 (thrombospondin 1)
